# miR-299-5p

Organism: Homo sapiens
Source: TargetScan Human 7.2
Method: predicted from conserved seed matches in 3' UTRs; 8mer sites are usually the strongest, then 7mer-m8 and 7mer-A1

Predicted targets whose best site is 7mer-a1 (126):
EIF2B2, ABHD5, RIMKLA, EFNA4, PCSK2, TNIK, KDM7A, PAX8, DGKH, LHFPL2, SNX2, KDM4A, ZBTB10, COL23A1, SNX6, GABPA, CCDC50, KLF3, SLC30A1, CTA-299D3.8, PBX2, PERP, SNX12, SRR, ALG6,
EXOC7, SEZ6L2, AKAP10, MARCKS, PPM1F, ACTN4, ACTC1, NUFIP2, MIER1, FOXP4, SDK1, WFDC10A, NDUFB9, PLXNC1, VCP, TIMM22, BTG1, KNSTRN, UHMK1, CEP63, SSR1, SH3BP4, DLG3, UQCC1, FBXL3,
CCSER2, DGAT2, MTDH, RNF144A, IL1RAP, TENT5C, CSGALNACT1, TTLL7, BHLHE41, MTMR9, TMEM273, SH3BGRL2, FGB, MYPN, RASSF8, DIAPH2, ZDHHC5, BACE2, HNRNPC, PPP1CB, DNAJB4, TTYH2, RALBP1, HIC2, KDM4B,
PTGIS, GUCA2A, FBXL2, RNF220, TP53INP2, TIMM9, CHSY1, ULK2, RER1, ROCK1, OSER1, TXLNA, SEC63, SMG6, RNF150, NSD1, KPNA1, SNX24, GRSF1, EMC2, BAZ2B, COLEC10, ATP2B2, H2AZ2, RAP1A,
SCLT1, FOXD1, LURAP1L, CCAR2, LPGAT1, MAP3K2, VLDLR, MYOCD, TCERG1, RORB, PTCHD4, FREM2, MARCHF8, CCND2, MYO10, ARIH1, SLC25A4, CLUH, CREBZF, QTMAN, LYZL4, SP2, PTPRF, TNN, SMARCA5,
MUC16

Predicted targets whose best site is 7mer-m8 (52):
OXA1L, ORMDL1, MEGF6, SAP30L, TMX3, BTRC, PI15, IKZF2, DPYSL3, TCEAL8, BACE1, RAP2C, ADGRL2, SHISA9, CTIF, TEAD1, MLLT1, HSPA2, HDAC5, ELN, HIPK3, NAA50, IPO13, ZFX, SLC11A2,
TMSB15B, PRDM16, ERP44, USP54, FAM135B, SMIM7, CPEB2, H3-3B, WAC, CLOCK, MPHOSPH8, TRAF3, JDP2, PUM2, CS, UBE2J2, CMTM8, ESR1, GLUD2, IQGAP2, GLI3, PCDH8, RAB11FIP1, LPAR2, CASK,
CNOT3, ITGA9

Predicted targets whose best site is 8mer (102):
- ABCD3 (ATP binding cassette subfamily D member 3)
- ABL2 (ABL proto-oncogene 2, non-receptor tyrosine kinase)
- ABR (ABR activator of RhoGEF and GTPase)
- ATF2 (activating transcription factor 2)
- BRAP (BRCA1 associated protein)
- C4orf54 (chromosome 4 open reading frame 54)
- CALU (calumenin)
- CCNG1 (cyclin G1)
- CD83 (CD83 molecule)
- CDC16 (cell division cycle 16)
- CDHR5 (cadherin related family member 5)
- CECR2 (CECR2 histone acetyl-lysine reader)
- CEP350 (centrosomal protein 350)
- CHCHD4 (coiled-coil-helix-coiled-coil-helix domain containing 4)
- CLCN5 (Cl-/H+ antiporter 5)
- CRIPTO (cripto, EGF-CFC family member)
- CTCF (CCCTC-binding factor)
- CYP20A1 (cytochrome P450 family 20 subfamily A member 1)
- DCTN4 (dynactin subunit 4)
- DDHD2 (DDHD domain containing 2)
- DDI2 (DDI proteasomal shuttling factor 2)
- DEPP1 (DEPP autophagy regulator 1)
- DRC9 (dynein regulatory complex subunit 9)
- DST (dystonin)
- DTWD2 (DTW motif tRNA-uridine aminocarboxypropyltransferase 2)
- EDNRB (endothelin receptor type B)
- ELL2 (elongation factor for RNA polymerase II 2)
- EMSY (EMSY transcriptional repressor, BRCA2 interacting)
- ERBB3 (erb-b2 receptor tyrosine kinase 3)
- FAM120A2P (family with sequence similarity 120A2, pseudogene)
- FAM53C (family with sequence similarity 53 member C)
- FAR1 (fatty acyl-CoA reductase 1)
- FST (follistatin)
- GNPTG (N-acetylglucosamine-1-phosphate transferase subunit gamma)
- GOLGA1 (golgin A1)
- GOSR1 (golgi SNAP receptor complex member 1)
- GSR (glutathione-disulfide reductase)
- HACD3 (3-hydroxyacyl-CoA dehydratase 3)
- HCN1 (hyperpolarization activated cyclic nucleotide gated potassium channel 1)
- HDAC4 (histone deacetylase 4)
- ISM2 (isthmin 2)
- ITIH5 (inter-alpha-trypsin inhibitor heavy chain 5)
- KCNC2 (potassium voltage-gated channel subfamily C member 2)
- LAMP3 (lysosome associated membrane protein 3)
- LINC01554 (long independently transcribed non-coding RNA 1554)
- LYRM1 (LYR motif containing 1)
- MAFG (MAF bZIP transcription factor G)
- MAP3K8 (mitogen-activated protein kinase kinase kinase 8)
- MAT2A (methionine adenosyltransferase 2A)
- MEF2A (myocyte enhancer factor 2A)
- MLANA (melan-A)
- NAV3 (neuron navigator 3)
- NDC1 (NDC1 transmembrane nucleoporin)
- NPAT (nuclear protein, coactivator of histone transcription)
- NR2C2 (nuclear receptor subfamily 2 group C member 2)
- NR2F2 (nuclear receptor subfamily 2 group F member 2)
- NSL1 (NSL1 component of MIS12 kinetochore complex)
- PAPPA2 (pappalysin 2)
- PHIP (PHIP subunit of CUL4-Ring ligase complex)
- POFUT4 (protein O-fucosyltransferase 4)
- PPM1K (protein phosphatase, Mg2+/Mn2+ dependent 1K)
- PPP2R5A (protein phosphatase 2 regulatory subunit B'alpha)
- PRKAR2A (protein kinase cAMP-dependent type II regulatory subunit alpha)
- PROX1 (prospero homeobox 1)
- PTCHD3 (patched domain containing 3 (gene/pseudogene))
- PURB (purine rich element binding protein B)
- RAD21 (RAD21 cohesin complex component)
- RBPJ (recombination signal binding protein for immunoglobulin kappa J region)
- RFX5 (regulatory factor X5)
- ROBO1 (roundabout guidance receptor 1)
- RRS1 (regulator of ribosome synthesis 1)
- RSBN1 (round spermatid basic protein 1)
- SCN2A (sodium voltage-gated channel alpha subunit 2)
- SGK1 (serum/glucocorticoid regulated kinase 1)
- SIAH1 (siah E3 ubiquitin protein ligase 1)
- SIK2 (salt inducible kinase 2)
- SKIC3 (SKI3 subunit of superkiller complex)
- SLC2A2 (solute carrier family 2 member 2)
- SLC6A14 (solute carrier family 6 member 14)
- SOCS5 (suppressor of cytokine signaling 5)
- SOX4 (SRY-box transcription factor 4)
- SP1 (Sp1 transcription factor)
- SP3 (Sp3 transcription factor)
- SRSF7 (serine and arginine rich splicing factor 7)
- STAM2 (signal transducing adaptor molecule 2)
- STX16 (syntaxin 16)
- SULT4A1 (sulfotransferase family 4A member 1)
- TARDBP (TAR DNA binding protein)
- TBL1XR1 (TBL1X/Y related 1)
- THAP6 (THAP domain containing 6)
- TIPARP (TCDD inducible poly(ADP-ribose) polymerase)
- TLL1 (tolloid like 1)
- TNFAIP8 (TNF alpha induced protein 8)
- TNPO1 (transportin 1)
- TRMT61B (tRNA methyltransferase 61B)
- TSPAN2 (tetraspanin 2)
- UTP25 (UTP25 small subunit processome component)
- VANGL1 (VANGL planar cell polarity protein 1)
- VEZF1 (vascular endothelial zinc finger 1)
- WNK3 (WNK lysine deficient protein kinase 3)
- ZBTB39 (zinc finger and BTB domain containing 39)
- ZDHHC9 (zDHHC palmitoyltransferase 9)
